# cellular response to reactive oxygen species (GO:0034614)

Organism: Rattus norvegicus
Source: miEAA, GO Annotations indirect mature

microRNAs (17):
- rno-miR-1-3p
- rno-miR-125a-5p
- rno-miR-132-3p
- rno-miR-181a-5p
- rno-miR-21-5p
- rno-miR-290
- rno-miR-293-5p
- rno-miR-29b-3p
- rno-miR-29c-3p
- rno-miR-30a-5p
- rno-miR-30b-5p
- rno-miR-30c-5p
- rno-miR-338-3p
- rno-miR-34a-3p
- rno-miR-34a-5p
- rno-miR-350
- rno-miR-664-3p
